GO term: tRNA guanylyltransferase activity
Species: Homo sapiens
Database: Gene Ontology annotations
Description: Catalysis of the posttranscriptional addition of a guanyl residue to the 5' end of a tRNA molecule; observed for His tRNAs.
Identifier: GO:0008193
Parent terms: is a RNA guanylyltransferase activity; is a catalytic activity, acting on a tRNA
Aspect: molecular function
Evidence codes: IBA biological aspect of ancestor; IDA direct assay; IEA electronic annotation; ISS sequence or structural similarity

Genes annotated directly (1):
- THG1L (tRNA-histidine guanylyltransferase 1 like): enables, IDA PMID:21059936; IEA; ISS; IBA
